Organism: Caenorhabditis elegans
Source: ChIP-Atlas target genes
Method: ChIP-seq peaks within 1 kb of the transcription start site, averaged over public experiments; at most 1,000 genes are listed

Genes ranked by mean peak score (1000):
gsox-1, unc-82, C53C11.4, ZK1053.2, C55C3.8, ZC262.7, frm-5.2, Y54B9A.1, ego-2, Y53H1C.3, Y41E3.13, vps-39, col-52, Y53F4B.26, Y47H10A.4, vamp-8, Y51B9A.5, C26H9A.3, prx-1, mgrn-1, unc-85, Y80D4G.2, elks-1, zen-4, Y48G1C.8,
Y73F8A.14, Y53F4B.7, trf-2, Y62E10A.3, mec-6, K07C5.3, K07C5.13, nhr-87, nhr-146, josd-1, pck-2, gstk-1, ZK1307.1, W02D3.4, W02D3.13, ears-2, uncp-18, F39E9.14, rpl-31, F28H1.5, Y73F8A.15, F44E7.4, K08D8.6, K08D8.1, AH10.2,
Y39B6A.3, T25D1.3, wago-4, F58G1.2, snt-5, Y39B6A.5, Y116F11A.3, clec-9, Y62H9A.7, cgh-1, C07H6.9, sap-140, nhr-163, cbs-2, F44E5.4, C06H5.14, Y53F4A.2, T04B8.1, lin-17, Y43F8C.11, algn-7, cdh-1, R148.5, rpl-35, Y105C5B.19,
tasp-1, rnf-113, K01G5.10, T02E1.2, T08D2.6, F54D12.9, W01A11.1, hmg-20, Y49F6B.19, Y119C1B.10, D1007.15, F09E5.8, atg-3, Y55F3AM.9, crt-1, smi-1, ptr-22, jmjd-2, fbxa-215, set-25, npp-18, pgap-1, ima-1, dvc-1, spd-5,
npp-6, usp-4, nssp-50, uda-1, glb-31, nhr-80, H10E21.1, Y22D7AL.4, Y116F11B.8, lgc-46, ZC262.4, Y39B6A.43, fbxa-77, fbxa-76, srh-128, F36D1.9, nmat-2, R11A5.6, cmtr-1, F16G10.9, clec-126, F20D12.12, czw-1, strm-1, skpt-1,
F48E8.8, Y53G8B.1, pigw-1, gvd-1, ints-8, srh-246, ufbp-1, tbb-1, rib-2, R148.7, thoc-7, saeg-1, srx-93, hcp-1, nhr-141, srsx-6, F10E7.2, F33H12.1, tbc-14, cisd-3.2, lelo-2, imp-2, enpl-1, T22H2.4, Y53F4B.9,
Y53F4B.11, Y48G10A.2, sre-47, Y61B8B.3, lin-42, clec-150, fbxa-75, hsp-60, Y22D7AL.10, pes-4, fbxb-100, hsp-3, C15H9.5, ttr-25, ttr-24, ubc-6, aka-1, rmd-1, top-3A, nep-18, egg-5, cpg-2, oef-1, cdd-2, tba-7,
ostb-1, gcy-11, C30G4.4, jip-1, M70.1, rab-5, ccep-135, pgk-1, hcp-4, imb-3, kcnl-1, trm-61A, nhr-247, hrg-10, Y97E10C.1, C12D5.10, smr-1, gln-6, Y54F10BM.9, rnp-2, K08D10.13, Y57G11C.8, mans-1, chat-1, cnc-7,
dmd-3, fbxo-11.2, fre-1, ugt-12, T19H12.2, F47G4.4, K08F11.1, F54A3.5, immp-2, dnj-13, F54D5.9, mcm-3AP, sre-21, Y71A12B.12, F13H8.2, Y8A9A.2, gcn-1, Y113G7B.15, T05C7.9, fld-1, dnj-29, ndua-2, C46F11.4, hxk-3, Y55B1AR.2,
xxxp-1, Y54F10BM.3, rilp-1, cpz-1, popl-4, F13H8.8, lido-7, F43G6.16, W03D8.3, smim-14, F54D12.10, Y55F3BL.6, klp-18, cogc-2, Y82E9BR.19, par-6, ptc-3, sma-4, R12B2.7, Y77E11A.12, sms-3, Y71G12B.32, Y71G12B.2, col-40, Y71H2AM.29,
slo-1, enu-3.1, smrd-1, ZK355.8, ZK355.2, aldo-2, usp-39, F02E11.7, ZK1248.17, H41C03.3, enri-1, F43C11.6, Y51A2D.13, mog-4, F37F2.2, uaf-1, trpl-2, zip-1, epg-9, snx-13, klp-7, prdx-2, B0205.9, maph-1.2, ddx-46,
dnj-15, lea-1, kin-35, nasp-2, lin-9, gtsf-1, B0511.11, osgn-1, irld-50, wrt-5, cyb-3, T06E6.1, fbxa-219, ubc-9, F29B9.7, F29B9.5, tim-1, Y75B8A.23, C55A6.10, C55A6.1, fdgt-1, spn-4, spe-39, gcy-19, R107.5,
che-14, phip-1, cids-2, C08E8.10, sas-5, piit-1, cyb-2.2, egg-4, T20F5.7, Y39A1A.16, K09B11.4, ddx-35, Y116A8C.9, dcs-1, Y60A3A.19, F54F11.1, nud-1, dhcr-7, maph-1.3, Y97E10AR.6, C36A4.4, Y43F8B.20, Y48B6A.13, Y54E5A.2, clc-23,
Y73B3A.20, Y73B3A.1, emb-4, B0524.5, mak-1, cls-2, ZK1320.9, F13D12.8, lig-1, Y82E9BR.14, C29A12.1, ruvb-1, alkb-7, hyls-1, hpo-9, fil-1, T01C3.3, rpl-14, rbm-12, Y57G11C.1130, sgo-1, tmem-132, nhr-241, dpy-21, gmpr-1,
his-42, msp-58, clec-223, ZK354.3, ral-1, exc-14, B0284.3, rgr-1, gpr-2, vrp-1, Y54G2A.28, wee-1.3, Y53C12A.6, Y53C12A.11, lin-13, ins-33, ubq-1, mai-2, best-8, B0546.4, Y17G7B.8, H06I04.6, Y32B12B.2, Y32B12B.1, dot-1.1,
cnk-1, mac-1, isw-1, sre-40, cki-2, nlp-4, F59C6.18, gln-3, ZK973.11, ZK973.1, prel-3, klp-6, Y53G8AL.3, irld-49, F36D1.12, plrg-1, tba-2, drd-50, C47B2.2, Y47D3A.32, fbxa-79, moc-6, xbx-4, C23H5.8, rbm-3.2,
rbm-3.1, T02H6.1, lsy-13, mel-28, gln-5, enu-3.2, Y54F10AR.2, F56F11.1, R05D7.3, vab-19, snpn-1, spex-2, ser-4, scav-3, gly-4, F54D10.5, B0524.2, Y48G9A.9, snf-6, mtg-1, Y53G8AR.5, mzt-1, enu-3.3, klp-15, irld-1,
R05H5.3, klc-1, Y106G6D.5, Y1A5A.1, cah-1, rps-27, picd-1, Y53G8AR.8, F56H6.2, hmg-6, col-111, smn-1, klp-16, ari-1.4, syf-2, srsx-25, K04G7.1, mus-101, gfrl-1, F37D6.3, tba-1, mcm-2, cox-5B, snr-4, polk-1,
hcp-3, gpr-1, rsa-1, lin-8, clec-87, best-13, ubc-8, mob-2, lido-13, denn-4, Y110A7A.21, C01G8.1, F34D10.9, prcc-1, C39E9.12, exo-3, ttm-5, mtx-1, dnj-12, fipp-1, cdc-48.1, smrn-1, cpg-1, Y38F2AR.3, gbas-1,
lpd-5, W04A8.6, hsp-1, sec-31, cbd-1, tsr-1, spt-4, catp-1, marc-5, btb-14, atx-2, ecps-1, snf-7, gphr-1, gex-4, hsp-90, C47E8.4, C47E8.11, rpa-2, pin-2, dhs-24, ndk-1, cert-1, C39B5.6, top-2,
rrf-2, npp-3, pstk-1, sup-9, nspf-1, gpd-1, C24B9.3, Y43F8B.1, ttll-4, pdi-3, ska-3, rps-12, pqn-94, plk-1, C09E9.1, Y59A8A.8, prde-1, trd-1, clec-196, F55C5.17, mrpl-37, lin-38, F08G2.4, nhr-277, lbp-9,
C36E8.6, ima-2, srt-28, age-1, F21H12.3, egas-1, rec-8, mex-5, Y17G7B.12, lem-4, Y55F3BR.11, ZK355.3, test-1, Y54G11A.3, dut-1, K07A1.13, nhr-49, slc-17.6, ZK1240.8, ZK1240.1, rpn-3, hsp-110, soem-1, pbs-3, pph-5,
npp-20, C54E4.1, set-21, rpl-7A, ril-1, hda-1, Y51H4A.13, rps-15, fbxa-83, M162.15, F36A2.9, F22D6.9, F22D6.8, oac-12, B0454.5, B0454.26, tbb-2, F01D5.8, ing-3, nhr-48, M106.8, F38C2.1, ceh-53, tmem-258, adss-1,
nspg-8, xpf-1, tars-1, kel-1, str-93, Y55F3AM.5, F37B4.15, C08F11.7, atgl-1, pipp-4P, Y71H2AM.1, Y61A9LA.3, irld-66, R02F2.1, hsp-16.11, usp-48, col-63, Y81B9A.2, F30A10.9, hsp-16.1, T22A3.12, K02D10.8, pqn-21, cye-1, ttr-47,
B0348.10, M01G5.1, Y60A3A.23, F56F11.2, Y20F4.4, F53A2.3, sec-61.G, F32D8.13, rfip-2, Y69H2.17, Y45G12B.2, fbxb-69, eelo-2, F33E11.3, sri-40, mboa-6, ZC204.13, madf-8, gsr-1, glh-2, C55B7.11, ins-13, gsy-1, scc-2, D2030.2,
etfb-1, hil-4, fbxa-90, efl-1, dpy-1, enu-3.5, cec-7, W09D10.5, K08C9.1, rab-19, nep-11, Y62E10A.23, Y62E10A.20, Y43F8C.3, akap-1, tre-1, mel-32, dad-1, bed-1, C17H11.4, swsn-3, ndx-8, T01G5.8, pqn-53, nmad-1,
hach-1, erfa-3, asp-19, Y4C6A.3, clc-31, rtfo-1, K09G1.1, F53H4.6, E02C12.12, his-72, ZK792.1, cbp-1, ZK354.9, ubh-3, ubh-2, ubh-1, hrde-1, C39B5.5, C16C10.13, hsp-16.49, rgs-8.2, npp-8, B0238.9, eif-2Bgamma, pdi-2,
nrd-1, eaf-1, dlk-1, ife-3, Y39B6A.41, Y56A3A.33, nlp-26, W09D10.4, rpa-1, K12H6.12, F18A1.7, his-55, his-45, M04B2.4, tns-1, F26A3.4, dnj-11, F38A5.2, ufd-3, glb-30, C05C10.7, C05C10.5, sms-5, T04D3.8, srz-97,
clec-57, C09B9.7, sru-47, mdf-1, Y53G8AM.4, Y18D10A.23, mcm-3, Y66D12A.30, nssp-71, cpsf-1, rps-28, Y41D4B.4, W04G5.8, W04G5.16, copb-1, F08A8.5, spcs-2, mrg-1, Y73B3A.8, mdt-26, ift-43, fut-3, fars-2, nduf-2.2, dlc-1,
bet-1, atp-2, pole-3, C34E10.12, C34E10.10, mmab-1, Y39G10AR.32, itsn-1, kpc-1, Y77E11A.16, nhr-193, mep-1, meg-3, Y40A1A.2, F23B12.4, athp-2, math-33, Y75B8A.33, rpb-6, dohh-1, Y66D12A.3, C08G5.7, uaf-2, clec-169, cdc-73,
Y37H2A.12, C09E7.7, F41H10.3, lin-15B, Y37F4.7, W10D9.3, sti-1, arrd-26, Y116A8C.44, Y46H3A.5, csr-1, ubxn-6, ubr-5, eif-1.A, H06H21.37, F29D10.1, rpl-10L, ints-11, F10B5.2, his-24, T11G6.5, suds-3, rmh-2, che-6, Y62F5A.12,
syp-3, F39H2.3, F33H2.8, F33H2.3, Y54F10AM.11, Y39A3B.8, snpc-3.4, bca-2, Y116A8C.30, T13G4.4, ceh-39, Y24D9B.1, T26C11.9, ugt-24, ogt-1, C49A9.6, qars-1, oxi-1, C03C10.7, ins-37, agns-1, mlc-7, tmem-120, rab-6.1, Y57G7A.5,
Y57G7A.11, daao-1, acbp-6, M02B1.3, nape-2, him-6, ubr-4, ssb-1, pqn-80, Y73B6BL.29, rpl-3, F54E12.2, fbxl-2, gtf-2F2, elk-2, Y47H9C.12, srp-7, agt-1, tgt-2, C35B1.2, ubc-12, mcm-4, fbxb-106, pde-2, pcbd-1,
hsp-12.3, hrde-4, F38E11.9, taf-10, K03B4.2, rad-54.B, rme-2, duo-1, nuo-5, icd-2, Y39A3CL.4, F46F11.7, nrde-2, cup-14, nhl-3, vgln-1, C08H9.16, F39G3.3, Y39B6A.42, tfg-1, tdpt-1, ZK228.10, swt-4, ZK228.3, Y41C4A.9,
K02H11.9, bckd-1A, F08G2.8, pola-1, Y47D3A.1, ndua-7, F45H10.2, srv-11, let-607, eif-2A, R148.4, tsp-13, kin-29, sao-1, algn-13, R10D12.13, F26H9.5, hsp-4, gei-4, F14F7.5, arl-3, C18D4.6, lin-59, Y48C3A.18, W06B4.1,
lin-36, T25B9.9, ttr-51, msrp-2, Y54G2A.50, dnj-5, C26B2.7, egrh-2, ehs-1, ZK1248.4, str-52, srbc-20, gpa-1, atg-18, F58B6.1, F32D8.7, C04A11.5, rgs-8.1, Y55F3AM.11, duo-3, Y59C2A.1, cpf-2, C41H7.2, lmn-1, gba-2,
thoc-3, spd-2, F32H2.10, cyb-2.1, Y43F8B.2, Y73F8A.26, rps-13, nfx-1, clec-172, rnr-2, nth-1, mcm-5, ipla-1, ubql-1, C05G5.7, ran-1, T06A10.107, dkc-1, K05C4.7, best-11, Y32B12B.4, rif-1.1, F11E6.10, par-4, nhx-8,
F42H10.6, F42H10.3, cpt-2, T25B9.8, C08F8.9, wwp-1, srh-212, pkc-3, atad-3, Y94H6A.12, puf-5, his-54, his-52, his-22, his-20, aprt-1, ftn-2, toe-2, sri-17, idh-1, F23C8.13, rab-7, mex-1, W03C9.5, zhp-4,
tpi-1, map-2, clec-104, ciao-1, F56B3.6, nphp-2, rft-2, C50E10.1, etfr-1, sri-16, Y45G5AM.7, elb-1, Y41C4A.11, Y23H5B.3, Y71F9AL.10, blos-7, Y37D8A.4, tag-340, nhl-2, lec-12, fbxa-221, C23H5.11, sup-37, C24H11.2, C24H11.1,
sbp-1, nstp-10, his-35, ehbp-1, par-5, T06A10.2, M117.3, F31E3.6, rep-1, lin-46, R186.8, R186.3, unc-23, sws-1, snx-17, gba-1, dhc-1, ncs-5, ccdc-47, Y39B6A.34, lips-15, Y64G10A.10, mrps-28, Y54G11A.2, Y41C4A.22

Factor: lin-61 (Protein lin-61)
